# RBL2 (RB transcriptional corepressor like 2)

Organism: Homo sapiens
Source: ChIP-Atlas target genes
Method: ChIP-seq peaks within 1 kb of the transcription start site, averaged over public experiments; at most 1,000 genes are listed

Genes ranked by mean peak score (1000):
NUF2 RAD54L E2F3 ZFPL1 CDCA5 PBK IQGAP3 FAAP24 CEP89 HMGB1 KIF18B FANCD2 SPC24 KIF15 KIAA1143 SGO1 ZBED11 RRM2 RFC3 PLK1 TBC1D31 CEP152 GTSE1 XRCC2 AHCTF1
CENPW RHNO1 FOXM1 MSH5 SPC25 HASPIN SKA1 SKA3 MRPL57 KIF14 AURKB BLM NEK2 BIRC5 ZWINT SHC1 CKS1B ASPM DIAPH3 MATCAP2 ANLN TK1 UBE2T PRC1 TICRR
MKI67 UBE2C MAMSTR KIF20A BRD8 SPAG5 H3C15 H3C14 UNG NUDT2 KIF24 MAD2L1 ESCO2 CTCF BUB1B KCTD9 CDCA2 PARPBP NUP37 MTFR2 H3C2 CEP128 ZNF331 TRIM59 LIN9
EXO1 RUMY3 CENPS-CORT CENPS KNL1 SNIP1 SRGAP2C RUMY2 CDC23 MIS18BP1 ATAD2 REXO5 ERI2 PTRHD1 CENPO H2AX FAM76B CEP57 BUB1 KIFC1 DLGAP5 CENPN SRGAP2B RUMY4 SHCBP1
PRCP DDIAS NUDT15 NET1 SASS6 CENPF NCAPG VRK1 DNA2 C2orf69 YME1L1 KIF2C CLSPN PEX19 ZNF688 BRIP1 SRGAP2 RUMY1 DNMT3B INCENP PPWD1 CENPK C10orf88 STIL CDC20
MND1 ATAD5 PCLAF CDC25A CKAP5 CCDC150 NDC80 METTL4 C5orf34 CEP295 CEP55 TTF2 RTKN2 RDM1 SLX1B SLX1A BOLA2B BOLA2 CDC25C POLQ ARHGEF39 RFC4 RPS13 TROAP SMC6
GEN1 KIF23 NEMP1 DEPDC1B TRIP13 BRD9 MYBL1 ZNF682 THAP10 LRRC49 TRAIP CDC6 DBF4B RBL1 EDC3 CDKN3 NEIL3 CDK1 DEPDC1 MYO9B HAUS8 BOLA2-SMG1P6 ZAR1L BRCA2 ZNF724
TMED5 CCDC18 UHRF1 VPS29 RAD9B MOSPD2 FANCB HCN3 TCF19 CCHCR1 TTK MYBL2 H2BC17 RMI2 RCCD1 CENPA SYCE2 FANCI INTS7 DTL LOC100287896 LIPT2 POC1A KIF11 HMGB2
CDKN2D IPO11 RAD51 PLK4 CIT VPS35 SGO2 TEDC1 ZNF367 CKAP2L CCM2 ALG8 MXD3 ASF1B ARHGAP19 GINS3 FAM222A FAM110A NCAPH FANCM GINS2 FBXL20 CHEK1 IER5L H1-2
CCNA2 RAD54B MIS18A TMEM129 TACC3 CDCA8 AIRIM RECQL4 LRRC14 KIF22 CEP192 TIMELESS ZFYVE21 XRCC3 H2AZ1 TMEM258 FEN1 ING2 TEDC2 PIMREG DCLRE1C KPNA2 AEN DUT ZNF726
VPS26B NCAPD3 DZIP3 CIP2A GMNN NUDCD2 HMMR GINS1 C12orf75 CEP135 HJURP RBSN RACGAP1 IKBIP APAF1 ZNF888 MELK MCM10 SPDL1 STARD6 C18orf54 MRPL27 EME1 ISCU TPX2
H2BC13 H2AC13 BAHCC1 RRM1 MNS1 MCM3 METTL18 FIRRM RPS29 LRR1 COX8A SLF1 KIAA0825 RAD18 GGH ESPL1 UBE2S PIAS1 CENPH DARS2 CENPL OIP5 NUSAP1 GLYATL1 PC
DMBX1 WDR62 THAP8 NEU1 SMC2 NAP1L4 ARHGAP11A-SCG5 ARHGAP11A ECT2 TNKS NCAPD2 MRPL51 TIAL1 H2BC11 H2AC11 EXOSC6 ABCB6 HROB NOLC1 RBM15 PCNT C21orf58 SHQ1 NUP107 ARID3B
PSMC3IP RAD51AP1 FERRY3 H2BC14 H2AC14 CCNG2 COPRS CDCA7 TMEM245 POLD1 SMC4 IFT80 CCNE1 ZNF687 CDCA4 MTHFD1 PCNA CCNB2 CMSS1 AGFG2 ATP2A1 DDX11 FOXN2 FAM24B TCOF1
RPUSD1 CHTF18 HSCB CHEK2 FBXO5 DCLRE1B AP4B1 WEE1 SACK1D ZNF714 SETD5 UBE3D SUV39H1 NOL8 CENPP MDC1 BRCA1 LTN1 ANP32E CCDC34 RCC1 RELCH PIGN CENPM H2AC16
TOPBP1 TF CGGBP1 C3orf38 NUDT1 MRM2 SNRPD2 QPCTL CCNB1 MALT1 PDZD11 KIF4A ZNF680 RTTN PRKDC MCM4 TERF1 ZNF273 SNX5 MGME1 LSM5 RFC5 DSCC1 NFATC2IP PPIH
ZGRF1 LARP7 ALDH16A1 FIGNL1 UFD1 CDC45 RSRC1 ING5 MMS22L E2F1 FANCC TRMT2A RANBP1 DSN1 CHCHD2 CEP43 GINS4 TONSL XRCC4 TMEM167A GPSM2 MZT1 BORA CDC25B ZNF823
SLBP ZNF85 E2F7 ZNF441 MTAP NSD2 ERI1 TRIM37 WRAP53 TP53 LIN54 METTL15 KIF18A CSTF3 CKS2 RFC2 FAM111B C9orf40 NUP133 ZNF107 FANCA IER5 DCPS ZNF473 VRK3
BLOC1S1 FKBP5 E2F8 TCERG1 RECQL GOLT1B MSH3 DHFR FBXO48 APLF CRYBB2 TOP2A ZWILCH RPL4 RNF26 ZNF43 POU2F1 MCM6 COQ2 ZNF736 SLC3A2 MAP3K7 EFCAB11 PDIA4 MCM5
FZR1 FAM111A LOC101927572 ALKBH6 NUMA1 LRTOMT DGCR8 AUNIP E2F2 MCOLN1 CKAP2 ASH2L SRSF1 CHAMP1 TOP1 PPIL4 SLC25A40 DBF4 PABIR3 PABIR2 ZNF443 SKA2 PRR11 APOBEC3B TYMSOS
TYMS AAAS ZNF530 GBA1 PHF1 CDT1 CCDC77 ZNF138 ZDHHC12 ZNF100 CENPI PTTG1 DERL3 METTL2A ZNF813 PRPF38A ORC1 MFAP1 TEX14 RAD51C CSTF2T ITGB3BP EFCAB7 WDHD1 SOCS4
ALG10 CRYBG1 ICA1L ERCC6L SUV39H2 COP1 PLAA IFT74 RNASEH2A UMAD1 ZNF430 C1orf159 SCLT1 C4orf33 SYNGR4 MCM7 AP4M1 PRIM2 METTL2B HMGB3 MPC1 MMUT CENPQ MTF2 SRSF2
MFSD11 FANCG RNF141 PPID LSM14B SCML1 TNRC6A CENPE DMTF1 STRADA TCP1 MRPL18 POLE3 C9orf43 LSM4 FLAD1 RPAIN NUP88 TPRA1 MCM2 SUZ12 LOC389831 ZNF92 ZRANB3 R3HDM1
MRPS11 MRPL46 POLD3 HELLS YEATS4 ZNF300 DCK SUCLG1 DNAJC9 DDX21 CTSV PYCR3 TAF5 PIF1 ADSS2 ZNF799 PPP2R3B TDP1 KBTBD6 HAUS6 CDIN1 GMPPB MTBP MRPL13 DIP2A
NUP93 BAIAP2L2 PSMG2 CEP76 IRF3 BCL2L12 XPC LSM3 HNRNPAB ZNF718 THOC2 UCHL5 RO60 GUCY1B1 SNRPA ACTMAP RASAL2 TUBA1C TMEM126B DLG2 CCDC15 CCSAP CDK5RAP2 SP8 SLC25A10
TMPO RAD9A AARS2 UNKL KRTAP9-6 PAXBP1 POLN HAUS3 ZNF66 TRMT6 MCM8 RAD21 WDR90 ZNF850 XTBD1 RAB8A LENG1 TAF11 RUNDC3B SIVA1 PKMYT1 NASP LBR RFWD3 HNRNPA0
CEP72 ORC2 KDM4D CWC15 EMSY NUP205 TNPO1 ELAVL2 ZSWIM9 LIG1 FDXR CHAF1A ZNF214 NLRP14 SMC3 XKR5 DDX10 LOC112694756 LIN52 ALDH6A1 IFI27L1 DDX24 KCNIP4 ETFDH C4orf46
UACA ZNF829 ZNF568 SP4 CUL3 STMN1 OARD1 NFYA CSE1L CHAC1 TTC12 RPA2 NCAPH2 LMF2 RMDN3 GORASP2 ZNF93 KRR1 FIGN C19orf48P CDC7 NPAT ATM ZBBX HINT3
EIF3F HAUS7 STAG1 PNRC2 CCDC28A TIPIN ALG10B POLE2 CEP131 XRCC1 PIGK GTPBP3 HR PIP4P1 PXMP2 POLE PTPDC1 H2AZ2 TMEM203 NDOR1 H2BC12 H2AC12 FHOD1 TXNDC16 GPR137C
LMNB1 NAV3 TLE4 KNSTRN CNOT8 FAM185A SIRT1 TP53BP1 OBI1 RARS2 ORC3 HMGN2 HSP90B1 MIS12 DERL2 ACBD7 GAS2L3 HMBS PPIL3 NIF3L1 PSMC3 POC5 KLHL12 KCNK5 ZNF785
ZNF738 RPS20 NMU TRMT61B UBL7 PDSS1 SMC1A RIBC1 SOX5 MRE11 ANKRD49 ODF2 INKA2 DDX20 OSTC SLC25A14 NUP85 CC2D1A BRME1 TRIOBP FMNL3 NTAQ1 SHMT1 MORN3 ZNF563
ZNF684 TMEM60 PHTF2 WDR53 FBXO45 SUMO1 CISD1 PSRC1 PNPLA8 CSTF1 AURKA XPO1 SINHCAF PRPSAP1 THOC3 CADM2 ZMYM3 DEK CALR IPO9 PIM1 ZYG11A EBP RBM17 DDB2
LLPH PROSER3 OLFML2B JADE1 HSPB6 TTC23 LRRC28 KNTC1 RHEBL1 KCNMB4 PLCXD1 TTC23L RAPGEF2 IPMK NADK2 NECTIN1 CLEC12B CELF2 MANF NABP2 AGPAT5 KMT5A ZNF529 ZNF382 TIAM1
LOC150051 LAP3 PLGRKT LSM8 RPN2 MROH8 GPR19 ZNF675 NFKBID SLC35F3 FHIT SS18L2 SEC22C PARP2 CST9 ANKS1A UBP1 MYEF2 HLTF CTXN2 CFAP144 POLA2 INIP SFPQ MARCHF3
CNTLN NSUN6 FOXN4 MVK C1orf174 KIF2A HSPH1 GTPBP1 GTF3C2 SCARA3 TTC32 NUCKS1 SH3GL1 ZW10 TESK2 COL6A1 CDC42EP4 SPDYE14 SPDYE10 NDE1 NEURL1B SMYD4 RPA1 MMACHC CCDC163
RFC1 SAPCD2 TMEM116 ERP29 REEP4 CFAP43 HMGN3 MTARC1 PMEL CDK2 INTS12 GSTCD GABRA4 FBXO8 CEP44 EXOSC8 THEM6 SLC29A1 WBP11 SMAGP C12orf60 TENT4A ZMYND19 RAPH1 GPN3
FAM216A ICMT ERFE H4C3 CNOT3 UBXN11 LOC100421372 HSPA14 CDNF FADS2 ZNF492 SAE1 PGP KHSRP MIIP SMG9 H3C4 NOP58 CYCS SH3BP4 RUNDC1 PTGES3L-AARSD1 PTGES3L UTP4 DERPC
CHTF8 CPLX2 CIMIP5 ZNF215 TIMM10 SIRAL2 WDR1 RAP2B CNPY3 ZNF497 PPP1R7 PASK MED30 LRRC45 DNAH6 CENPX TIMM21 FBXO15 RANGAP1 CHCHD3 PODNL1 DCAF15 TERT SAC3D1 PLA2G7
ANGEL1 ZNF701 PPIF NRGN TTC33 CTDSPL2 AK2 TTI1 RPRD1B HAGH FAHD1 GPHN CIAO2A MAP3K20 CEP78 ZNF283 RGS3 AKAP11 ATAD3B L3MBTL2 CASP2 BAZ1B PRPF40A ARL6IP6 ZNF180
ZFP91 LPXN CDKN2C GGCT SLC25A36 CCDC14 CASP8AP2 ESYT1 MYC ANAPC11 ALYREF PALB2 DCTN5 TCTN2 LTBP4 RPRD2 MIF4GD ANAPC15 SLC31A1 FKBP15 ZNF423 VAPB YAF2 H3C7 H2BC9
